# RFX2 (regulatory factor X2)

Organism: Homo sapiens
Source: ChEA3, GTEx co-expression library
Content: the 300 genes whose expression follows the factor's most closely across GTEx samples

Co-expressed genes (300):
AGBL5, HSF5, HDGFL1, CMTM2, ROPN1L, SPDYA, CIMAP1C, DRC7, ACRBP, NUP210L, PABPC3, ADAM30, KRT18P55, C22orf23, IQUB, SLC6A16, ZPBP2, LINC02901, CATSPERD, PHF7, ZPBP, JHY, DNAAF8, MAEL, CCDC158,
TESMIN, LEF1-AS1, RBMXL2, TMPRSS12, TMEM225B, SLC9B1, YBX2, BRDT, ODAD4, SAYSD1, PAPOLB, GTSF1, SLCO6A1, C1orf94, WDR87, SPATA22, PRPS1L1, EID3, TTC21A, ROPN1, CCDC42, TKTL2, FAM186B, RPGRIP1, MCHR2-AS1,
ACR, SOX30, MROH2B, LRWD1, TTC29, PPP3R2, KDM4D, ODF2, CCDC136, SPATA16, DRC10, CCDC62, ADAM2, SPATA4, TPD52L3, GLB1L, SPINK2, CFAP206, PDHA2, CCDC87, SHCBP1L, SPATA17, POU5F2, PRKACG, PPP1R2B,
GK2, TBL2, RPL10L, RNF126P1, LINC00837, ZMYND10, LDHC, PFN4, ADAM18, SPACA1, POM121L2, CHCT1, ANKRD7, DEUP1, MARCHF10, BOD1L2, CCDC157, ADAM29, C1orf56, TSACC, LINC01206, ERICH6, CATSPERT, SAMD15, CFAP184,
ZNF487, DYNLRB2, CT62, LINC01191, FAM209A, KLHL10, SIRPD, ROPN1B, REC114, PPM1G, MARCHF11, ADAD1, ODAD2, CCDC83, MYADML, SEPTIN12, TERB2, SPA17, TCP11, DSCR8, EFCAB6, USP29, SYCE3, SPATA31G1, CFAP92,
RNF32, FNDC11, PRSS54, DDX4, RSPH6A, DDI1, FAM228A, IL13, IRAG1-AS1, SPATA31F1, CCER1, ADAM32, DMRTB1, AKAP3, RNF113B, TTLL5, FTMT, C9orf43, LINC00905, EXD1, DRC5, IZUMO4, CALR3, PIH1D2, RSPH9,
LCA5L, COX8C, KRABD1, REXO5, MRGBP, FAM209B, BOLL, HORMAD2, CATSPERE, FBRS, CFAP53, ACRV1, SPATA33, CMTM1, BTG4, TTLL13, LINC00301, LINC01815, TULP2, CCIN, LINC01304, SSMEM1, RPL39L, PGK2, ZFAND4,
NT5C1B, CCDC116, HSPA1L, CETN1, IHO1, VRK3, CATSPERZ, LRRC36, GK3, MIR663AHG, SPMIP4, PCSK4, RIBC2, LYZL2, DDX20, CATSPERG, UBE2L5, KIF2B, SUN3, TCP10L, DYDC1, SAXO4, MGAT4D, CATSPER1, APH1B,
SPESP1, CCNA1, GGN, SAXO1, RNF148, PHKG2, CCDC89, FBXO24, CEP295NL, KCTD19, TEKT3, TSBP1, LINC01016, EFCAB5, SLC25A31, TUBA3C, CABYR, FAM225A, AURKC, VWA3B, CFAP210, UBE2U, FKBP6, FBXW5, LRRC18,
ZC3H11D, EGLN2, DNAH8, RAB11FIP5, SPATS1, ZNRF4, HSF2BP, SHARPIN, TBATA, CAPN11, MORC2-AS1, FAM170A, GAPDHS, CFAP107, EQTN, ACTL7B, H3-5, TEX55, DRC2, MOV10L1, DAB1-AS1, C16orf90, LINC00879, C1orf167, LRRIQ3,
TSGA10, ZC2HC1C, UBQLN3, CAGE1, RBAKDN, SPACA4, GJA8, LYZL1, GKAP1, TCAM1P, ACTRT3, FAM217A, C2orf42, PIWIL1, CCDC110, KLF17, NUTM1, CCDC185, C12orf42, LYZL4, C11orf65, C16orf95, GARIN1B, SMG7-AS1, PROCA1,
ABHD1, RGS22, DNAJC5G, IQCN, RGSL1, KIF4B, GARIN5B, PRR30, SOFU1, SLC25A3P1, CFAP97D1, SPACA7, TEX35, C4orf17, CPA5, AXDND1, TBC1D21, LRRC27, SPATA8, TCP10L3, TMCO2, COX7B2, PHACTR2-AS1, IGSF11-AS1, FAM221B
